# H4/H2A histone acetyltransferase complex

Organism: Candidozyma auris
Source: Gene Ontology annotations
Aspect: cellular component
Evidence codes: IEA electronic annotation

A multisubunit complex that catalyzes the acetylation of histones H4 and H2A.

Genes annotated directly (3):
- B9J08_002988: part of, IEA
- B9J08_005361: part of, IEA
- CJI97_005444: part of, IEA

Identifier: GO:0043189
Synonyms: H4/H2A HAT complex
Parent terms: is a H4 histone acetyltransferase complex
